Disease: Myoclonic Epilepsy, Juvenile, 1
Species: Homo sapiens
Database: DisGeNET, curated associations
UMLS: C4553087
Class: Disease or Syndrome

Associated genes (4):
- CACNB4 (calcium voltage-gated channel auxiliary subunit beta 4): score 0.30; CTD; 1 papers
- GABRA1 (gamma-aminobutyric acid type A receptor subunit alpha1): score 0.30; CTD; 0 papers
- JRK (Jrk helix-turn-helix protein): score 0.30; CTD; 1 papers
- EFHC1 (EF-hand domain containing 1): score 0.30; CTD; 0 papers
